Organism: Homo sapiens
Source: ChEA3 tissue library, ovary
Content: genes co-expressed with the factor in samples of this tissue

Co-expressed genes (300):
MVK SHKBP1 SFSWAP KRT18P26 AL121578.7 AC109344.1 CHTF8P1 NEUROG2 PIEZO1P2 PCP2 RP11-404K5.2 RPS2P35 ATP5F1AP3 CYP4F29P RP11-736I10.2 CHCHD2P8 AC020915.2 RP11-561N12.1 YWHAZP7 ICE2P1 OR13C6P RPS15AP6 SP5 NGB AC005105.2
TPCN1 BCLAF1P1 MYL12AP1 BRD3OS AC092638.2 KATNB1 OR2S1P OAZ3 EFCAB9 CTD-2509G16.3 RP11-20P5.2 UBE2D3P3 KRT18P21 RP11-259G18.1 DNAJA1P4 RP11-457D20.2 RP11-438O11.1 LYPLA1P3 RP3-486I3.4 SDHCP1 NPM1P2 THPO TSEN54 RP11-333E13.4 C11orf87
TOB2P1 GBX1 ZNF285BP MKNK2 CTD-2116N17.1 SEPTIN8 RABL6 WDR62 ATAD3A TRIM3 OR7E125P RPS20P21 TSGA13 NLGN4Y HCG22 FAM50A RP11-179H18.5 AC004980.9 MTCYBP13 GVQW1 KRT18P58 HOXC5 RP11-536C10.1 CICP13 TCAM1P
RBM14 PUS1 HSP90B2P VENTX MISO1 KRT18P5 DOK1 RP11-173M1.5 SLC26A10P ABC13-47656900H15.1 TMEM250 LINC00933 CSPG4P5 KRT8P20 MSL3 MRPS2 STON1-GTF2A1L FYB2 CTD-2007N20.1 HAUS8 NCLN RANBP1 RP11-209M4.1 RRP1 H2AX
MRPL12 DCLK3 VN1R78P CTD-2410N18.5 HRH3 SGTA CICP16 PHF7 THOP1 NOC2L NPM1P10 WDR18 WWOX NOC4L SURF6 RP1-179P9.3 SDCBPP3 SPACA9 LRRC20 ADRM1 PRR25 UBE2SP1 SWI5 ARHGDIA RP11-574F21.3
RUNDC1 TRAF2 IFRD2 CIZ1 IGHV7-56 MAP3K14 ENTR1 ATP6V1G2 AC012454.4 RP11-274B21.1 MAP6D1 DNM1 OXER1 GRWD1 CFAP52 ZNF787 CPLX3 PTGES2 LTB4R DDX41 RBFOX3 PLEKHG2 RP11-22C11.1 TEDC1 HRAS
NSMF RBAK-RBAKDN CSRP3 MVB12B CNDP1 HSPBP1 ENGASE GABRA1 DGKZ RUVBL2 BCKDK MED22 CLPB PKN3 RIN3 EGFL7 BOP1 CTC-360J11.4 IP6K1 BAX AC006011.4 GPR137 CCDC124 EN2 DDX54
SLX9 C2orf69 MAP2K2 SF3A2 MCRS1 RP13-347D8.7 DAPK3 NELFB SRM PPAN MAPK3 IL37 NOSIP CYP2T3P AP2S1 RP11-259G18.2 RBM42 CHMP1A KLC2 MRGBP SIRT6 ACOT7 DNAJC18 DOHH IRAK1
MBD3 SSNA1 GLCCI1 HNRNPCP6 DAZAP1 ORAI1 SAPCD2 ITPK1 OR2T29 ZMYND19 SH3GL1 ZSWIM9 E2F4 RRS1 AKT1S1 DYNC2I2 SNF8 RNF126 PKMP2 MLLT1 PKMYT1 NPRL3 TMCO4 PMPCA NUDC
SLC25A10 ABC12-47964100C23.1 GALK1 PPP4R3C CSNK1G2 PRR7 BTBD2 CDT1 TEAD4 ZFPL1 EIF3B PAXX MRPL4 SCAMP4 G6PC3 POLD1 TRMT61A INO80E FBXW5 PPP1R11 CDAN1 IKBKG KHDC1 RPS19BP1 FAAP20
SAFB2 RNF26 ARPC5L SART1 LRRC45 WDR5 RP11-548K12.5 C19orf47 C19orf44 CTB-50L17.10 ADSL TSPAN4 NPDC1 NPM1P46 THAP3 ERVFRD-3 ZP3 NT5C MARVELD3 MRPS34 MTG1 GNL3LP1 DUS1L BRPF1 GMEB2
PPP1R37 SAC3D1 DUS3L KLHDC4 RP13-726E6.2 PLK1 LRFN4 MZT2A POLR3H PDF PRPF19 GMDS RP4-718P11.1 PNPLA4 BRMS1 RAB1B CAD TAF6L SLC2A5 BAK1P1 MCM5 TGFB1I1 LMNB2 LMNA YWHAZP6

Transcription factor: REXO4 (RNA exonuclease 4)
